# SALL4 (spalt like transcription factor 4)

Organism: Homo sapiens
Source: ChEA3 tissue library, lymphatic
Content: genes co-expressed with the factor in samples of this tissue

Co-expressed genes (300):
ELAPOR1, B3GNT7, TTLL10, SPINK2, ZNF488, BCAS1, IL1R1, ZFP36L1, RARG, SRGAP3, AP000344.4, CYP24A1, ENPP1, SNAP29, XCL2, OR7M1P, CD47, NCALD, CAP2P1, IPCEF1, TIAM1, RP11-167N4.4, PRRG3, TRGV9, LIPH,
GREM1, CEP83, GCNT3, ZNF302, ZNF688, XCL1, EMP3, XDH, LRTM1, HS3ST1, BTBD9, TNFSF13B, KCNJ2, MAFF, SPATA4, MARVELD2, MARCHF6, LCMT2, IFITM2, LSM3P4, STAC, LIF, CD300LF, ZNG1E, CARMIL1,
KLLN, USP8, SLC25A48, REC8, SENP5, IFITM1, KCNJ15, HM13, TSPAN32, SHOX, HIF3A, RPL5P13, CALHM2, TRGC1, PDE6G, LEKR1, NEK8, SCYL3, RPS6KA6, RP11-217O12.1, YBX1P7, GBP1P1, CD200R1, MLLT3, RGS16,
AC006509.7, RP11-694O4.1, MIEN1, C16orf54, ZBTB16, CFAP251, LIN52, EFHC2, PLEKHA3, RP11-113I24.1, LST1, NOL4L, INPP4B, TMPRSS4, BTBD7P1, CACNA1A, ARHGAP15, TSPYL4, RP11-154D6.2, RP11-24B13.2, HMGN1P14, SLC44A2, WIPF3, ST8SIA1, PPP1R9A,
FSBP, FTH1P16, FGF23, FXYD5, NHERF1, RAB11FIP1, MIXL1, NUS1P2, LYPD4, NEUROD2, RP3-497J21.1, RHOXF2B, MYOG, UBE2N, RP11-571F15.2, OTUD5, PGAP3, HTATSF1P1, TRDC, IL23R, FTH1P5, BASP1P1, SMAP1, MAST4, LRRC4C,
LTA4H, CXCL17, ZBTB8OSP1, VLDLR, BMP8B, RBMS2P1, KB-1396H2.2, AQP5, SLC6A14, WFDC2, PLD6, SCN1B, IL4I1, UBE3B, CAPN12, SLC61A1, CSTF1, CEACAM5, CAPG, PLEKHS1, EPHA4, AC000367.1, KCNJ3, EEF1DP3, SH2D1B,
PLA2G3, NR6A1, VRK3, RTKN2, APOBEC3D, CAPN13, MUC16, CEACAM7, MYADML, RP11-266L9.4, LYPD2, CEACAM6, CCDC170, BROX, MUC4, SERPINB3, FOXR1, SPTSSB, LYZL1, SLPI, SINHCAFP3, EXPH5, APOL1, RP11-507K12.1, GTF2IP13,
RAPGEF6, GJB3, GTF2H5, AC002310.13, PAK6, CEP43, SLC60A2P1, TRIM13, FAM120B, WBP1LP1, GRB7, RPL31P33, TMPRSS3, ERBB2, PDZK1IP1, IL17RE, TMEM41A, PRH1, LCN2, TSPAN1, GNGT1, SCML4, GPRC5A, RTP4, FLT3LG,
EEF1A1P3, S100Z, AHI1, SCGB1A1, BPIFA1, IGFL1P1, CTB-95D12.1, SMIM22, RAB25, AC069213.4, UBIAD1, TNFRSF4, ARMC2, PPP1R1B, NTNG1, RP11-556O9.4, PIGM, RPSA2, RNF43, PI3, RIOX2, RP11-38O23.4, TLDC2, RUNX2, MTCYBP3,
LRRC8D, TOX4, GGT6, RAB37, KRT86, PCDHA11, NOG, PCDHAC1, VTCN1, TRGVB, KIT, SERPINB4, KLRF2, BCAS2P2, IFNL1, ERG28, CATSPER1, RP11-705C15.2, YWHAEP7, PLEKHN1, CORO2A, COL4A4, ORMDL2, B9D2, B3GAT2,
SCEL, FUT7, S100A2, TNFSF11, HSPA4, PRMT2IP, TBC1D31, CBLB, TNFSF14, LDLRAD1, DNM1P34, SNAP91, RP11-538P18.1, NABP1, STK26, HOXB9, GMNC, HEPACAM, FKBP4P6, PTGDR, ZC2HC1C, VWA5A, PIGR, NLRP2, IL27RA,
CPA6, GLIPR2, ZBTB8OSP2, SLC28A3, CTD-2290C23.1, SPN, RP11-191A15.1, RP11-312A15.1, CIMIP1, RP3-499B10.3, B3GALT5, RNF168, RP11-459A10.1, TADA1, ZNF81, KRT4, CLIC3, SH3RF2, SERP2, TEC, FAM107A, FHIT, GCNT1P3, PPM1N, SENP7
